Relations of Homo sapiens RNR1 in curated interaction databases, through Pathway Commons

RNR1 interacts with NPM1 (BioGRID) [PMID 29806702]; RARA (BioGRID) [PMID 29806702]; SIRT7 (BioGRID) [PMID 26867678]; VIRMA (BioGRID) [PMID 29507755].